sperm flagellum assembly
Gallus gallus, Gene Ontology annotations

The assembly and organization of the sperm flagellum, the microtubule-based axoneme and associated structures that are part of a sperm flagellum (or cilium).

Identifier: GO:0120316
Parent terms: is a developmental process involved in reproduction; is a motile cilium assembly; part of spermatid development; part of flagellated sperm motility
Child terms with annotated genes: sperm axoneme assembly (24); sperm mitochondrial sheath assembly (2)
Aspect: biological process
Evidence codes: IBA biological aspect of ancestor; IEA electronic annotation

Genes annotated directly (2):
- DNAH12 (dynein, axonemal, heavy chain 12): involved in, IBA
- CFAP61 (cilia and flagella associated protein 61): involved in, IBA

Genes annotated directly: involved in, IEA (7):
- CCDC146 (coiled-coil domain containing 146)
- CFAP54 (cilia and flagella associated protein 54)
- CFAP58 (cilia and flagella associated protein 58)
- DNALI1 (dynein axonemal light intermediate chain 1)
- DZIP1 (DAZ interacting zinc finger protein 1)
- IFT81 (intraflagellar transport 81)
- LRRC46 (leucine rich repeat containing 46)

Further genes annotated to more specific terms (21):
- TTLL5 (tubulin tyrosine ligase like 5)
- CFAP65 (cilia and flagella associated protein 65)
- IQCG (IQ motif containing G)
- TPGS1 (tubulin polyglutamylase complex subunit 1)
- CFAP20 (cilia and flagella associated protein 20)
- MEIG1 (meiosis/spermiogenesis associated 1)
- C1HXORF59 (chromosome 1 open reading frame, human CXORF59)
- ZMYND12 (zinc finger MYND-type containing 12)
- TTLL1 (tubulin tyrosine ligase like 1)
- CEP131 (centrosomal protein 131)
- MNS1 (meiosis specific nuclear structural 1)
- DNAH3 (dynein axonemal heavy chain 3)
- SPEF2 (sperm flagellar 2)
- CFAP206 (cilia and flagella associated protein 206)
- ARMC2 (armadillo repeat containing 2)
- DNAH1 (dynein axonemal heavy chain 1)
- TTC12 (tetratricopeptide repeat domain 12)
- CFAP44 (cilia and flagella associated protein 44)
- CFAP97D1 (CFAP97 domain containing 1)
- CFAP43 (cilia and flagella associated protein 43)
- DRC7 (dynein regulatory complex subunit 7)
